Transcription factor: CTCF (CCCTC-binding factor)
Species: Homo sapiens
Database: ChEA3 tissue library, urinary
Content: genes co-expressed with the factor in samples of this tissue

Co-expressed genes (300):
HNRNPM, SMC3, SF3B2, CTR9, RNF214, UBTF, RNF20, KHDRBS1, SNW1, THRAP3, TOP1, CBX1, RPL5, SIRT1, MFAP1, PPIL4, ZFP1, HNRNPK, STRBP, DDX50, XRN2, PURG, PPP4R3A, EIF3A, BRD3,
METAP2, SMARCA5, PPP2R5E, RTF1, NCOA5, NSMCE4A, SMARCE1, UPF3B, SUPT16H, ZFR, NRF1, PSIP1, TOPORS, WAPL, GSPT2, HNRNPR, HMGB1, KIF2A, HMGB2, BRD7, ING3, YTHDF2, TAF5, RBM22, YBX1,
ANP32A, SYNCRIP, SMARCC1, STMN1, HNRNPD, UBTD2, DNAJA2, HNRNPAB, CCDC112, CAPRIN1, NAP1L1, BAZ1B, MARCKSL1, LMNB1, SET, BOD1, RAD21, NUCLEOLIN, TGIF2, PNN, CHD4, BCLAF1, FIP1L1, HNRNPA3, HNRNPH3,
BUD13, NUFIP1, GKAP1, POLR3B, SSRP1, HMGXB4, LUC7L2, IFT74, PWWP2A, ABRAXAS2, QKI, SMNDC1, RIOK1, SMC2, HDAC2, HES6, CDK5RAP2, CUL1, LTV1, KAT14, IWS1, HNRNPF, CCDC34, YWHAE, USP1,
RBM27, DACH1, HNRNPA2B1, ANP32B, ZKSCAN4, LSM12P1, CWC27, HNRNPUL2-BSCL2, CTC-487M23.8, REM2, MTF2, HNRNPC, BRAP, GPATCH8, SRSF3, RPS10-NUDT3, UBE2R2, YTHDC1, SMARCD1, WASF1, SMAP1, UPF2, UBAP2L, ILF3, APEX1,
ZBTB12, PDS5B, ZC3H13, AC022182.2, PPP2CA, ZMYM3, SP4, MTNAP1, BRD8, CDC5L, ZCCHC3, KIF15, SF3A3, CEP57, NUCKS1, RP9, EPB41, ARHGAP19, BCL2L2-PABPN1, HTATSF1, HMGN5, NASP, ZNF184, TFCP2, TGS1,
EFNB3, ARGLU1, RPL6, EPC2, TMEM35A, CTBP2, RPL3P2, SHISAL2B, CACHD1, PPM1G, POLD3, KLHL23, ZDHHC22, TRIM24, SMARCA4, MED1, HNRNPDL, WBP11, BRCC3, CBX2, ZNF384, PTPRA, BCL9, ASF1A, RBBP6,
GNAS, DNAJC8, GTF2F1, ENOX2, GDF11, CKAP5, LDLRAD3, RPSAP53, CDK8, MSH2, INTS13, TCEA1P2, SEPTIN3, ANP32E, FBXO33, LSM14A, PJA1, DNMT3A, MSANTD4, LRP6, NUSAP1, NUDT21, HSPA4, YY1, ACIN1,
KPNA3, CASC3, MAK16, PTMA, TUBB2B, DNAJC2, ESF1, HTR1E, ZNF77, SRR, H3-3A, SLITRK3, HMG20A, TIMELESS, EZH2, CSTF3, BMP7, BRD1, FAM76B, VEZF1, ZC3H15, SINHCAF, SEPTIN6, TNRC6C, ADCYAP1R1,
MSL1, CSTF2, KLHDC8A, KAT6B, TCAF1, RFXAP, USP27X, TMPOP2, FZD7, KDM1A, KDM3B, SIN3A, DHX9, CCT6A2P, SF3A1, ZBTB26, NACA4P, MACROH2A2, RPS3A, PRPF40A, HNRNPA0, NUP160, EGFL6, UBR7, KATNA1,
DDX46, TXLNG, RABEP1, SRP72, AKIRIN2, ZC3H18, PPP2R2A, ETV1, PCDH17, SNRNP200, RP11-324H7.1, STOX1, FXR1, SERBP1, RBM17, GSPT1, RSL1D1, LRRCC1, RP11-651P23.4, CNOT3, SPSB4, NONO, YBX1P1, ZFP91-CNTF, TTF1,
DNAAF2, MCM6, CHN1, WDR48, NAE1, PPP1CC, SALL2, RP11-956J14.2, UTP14A, CCDC43, BCORL1, CPAP, PSPC1, FBL, FAM81A, ZNF878, TMPO, DCAF1, TCF20, RPAP3, DYNC1LI1, SNRPD3, DEK, SRRM1, CHAMP1
